# hsa-miR-518e

Organism: Homo sapiens
Source: Harmonizome dataset TargetScan Predicted Nonconserved microRNA Targets
Set type: microRNA
Association: target gene-microRNA associations predicted using nonconserved miRNA seed sequences
Measurement: association by computational motif search

Genes (42):
- CAPS2 (calcyphosine 2)
- MLC1 (modulator of VRAC current 1)
- FCRL4 (Fc receptor like 4)
- ZC3H12B (zinc finger CCCH-type containing 12B)
- QKI (QKI, KH domain containing RNA binding)
- TASP1 (taspase 1)
- ZNF275 (zinc finger protein 275)
- C6orf132 (chromosome 6 open reading frame 132)
- RO60 (Ro60, Y RNA binding protein)
- ZNF521 (zinc finger protein 521)
- ARHGAP22 (Rho GTPase activating protein 22)
- CLPTM1L (CLPTM1 like)
- CSNK1G3 (casein kinase 1 gamma 3)
- AUTS2 (activator of transcription and developmental regulator AUTS2)
- SLC9D1 (solute carrier family 9 member D1)
- YIPF4 (Yip1 domain family member 4)
- RIMBP2 (RIMS binding protein 2)
- NR3C2 (nuclear receptor subfamily 3 group C member 2)
- NCKAP5 (NCK associated protein 5)
- PNMA1 (PNMA family member 1)
- MYO10 (myosin X)
- CEP20 (centrosomal protein 20)
- DNAI4 (dynein axonemal intermediate chain 4)
- SEC14L2 (SEC14 like lipid binding 2)
- SLCO4C1 (solute carrier organic anion transporter family member 4C1)
- LCOR (ligand dependent nuclear receptor corepressor)
- PTPN21 (protein tyrosine phosphatase non-receptor type 21)
- WDR1 (WD repeat domain 1)
- POU6F1 (POU class 6 homeobox 1)
- GORASP2 (golgi reassembly stacking protein 2)
- WWP2 (WW domain containing E3 ubiquitin protein ligase 2)
- CXADR (CXADR cell adhesion molecule)
- LINC02915 (long independently transcribed non-coding RNA 2915)
- GAS6 (growth arrest specific 6)
- IFT54 (intraflagellar transport 54)
- ZNF185 (zinc finger protein 185 with LIM domain)
- CFAP410 (cilia and flagella associated protein 410)
- DNMT3A (DNA methyltransferase 3 alpha)
- RUBCN (rubicon autophagy regulator)
- FUS (FUS DNA/RNA binding protein)
- RPS9 (ribosomal protein S9)
- POLE3 (DNA polymerase epsilon 3, accessory subunit)

Link: http://www.targetscan.org/cgi-bin/targetscan/vert_70/targetscan.cgi?mirg=hsa-miR-518e
